# cellular response to decreased oxygen levels

Organism: Rattus norvegicus
Source: Gene Ontology annotations
Aspect: biological process
Evidence codes: IMP mutant phenotype; ISO sequence orthology

Any process that results in a change in state or activity of a cell (in terms of movement, secretion, enzyme production, gene expression, etc.) as a result of a stimulus reflecting a decline in the level of oxygen.

Genes annotated directly (2):
- Pick1 (protein interacting with PRKCA 1): involved in, IMP PMID:23843614
- Tsc1 (TSC complex subunit 1): involved in, IMP (occurs in hippocampal neuron; occurs in cerebral cortex neuron) PMID:23435171

Genes annotated directly: acts upstream of or within, ISO (17):
- Akt1 (AKT serine/threonine kinase 1)
- Mir106a (microRNA 106a)
- Mir142 (microRNA 142)
- Mir146a (microRNA 146a)
- Mir150 (microRNA 150)
- Mir15b (microRNA 15b)
- Mir17 (microRNA 17)
- Mir199a2 (microRNA 199a-2)
- Mir204 (microRNA 204)
- Mir20b (microRNA 20b)
- Mir21 (microRNA 21)
- Mir221 (microRNA 221)
- Mir222 (microRNA 222)
- Mir223 (microRNA 223)
- Mir31 (microRNA 31)
- Mir499a (microRNA 499a)
- Pten (phosphatase and tensin homolog)

Further genes annotated to more specific terms (228):
AABR07054614.1, Acaa2, Acvr2a, Adam8, Ado, Adrb2, Aifm1, Ak4, Angpt4, Ankrd1, Aqp1, Aqp3, Asl, Atf2, Atf4, Atp5pb, Atp7a, B3gat1, Bad, Bbc3, Bcl2, Bcl2l1, Bdkrb2, Becn1, Bnip3,
Bnip3l, Brip1, Ca3, Cacnb3, Casr, Cav1, Cbl, Cbs, Ccn1, Ccna2, Ccnb1, Ccnd1, Cdkn1b, Cflar, Cftr, Cited2, Clca1, Cox4i2, Coxfa4l2, Cpeb1, Cpeb2, Cr1l, Cybb, Cysltr1, Cysltr2,
Ddr2, Dicer1, Dll4, Dnm1l, Dnmt3a, Dram1, Drd1, E2f1, Edn1, Eef2k, Egln1, Egln2, Egln3, Egr1, Eif4ebp1, Eln, Endog, Eno1, Epas1, Ero1a, Fabp1, Fam162a, Fas, Fgfr2, Flt1,
Fmn2, Fndc1, Fos, Fxn, Gad1, Gad2, Gata6, Gnb1, Gngt1, Hif1a, Hif3a, Higd1a, Hnf4a, Hp1bp3, Hsp90aa1, Hyou1, Icam1, Il7, Inhba, Irak1, Ireb2, Itpr1, Itpr2, Jun, Junb,
Jund, Kcnd2, Kcnk2, Kcnk3, Kcnmb1, Kcnn4, Kdm6a, Lcn2, Lmna, Map1lc3a, Map3k7, Mapk8, Mdm2, Mdm4, Meg3, Mfn1, Mfn2, Mgarp, Mief1, Mif, Mir106b, Mir107, Mir140, Mir143, Mir147,
Mir20a, Mir210, Mir214, Mir320a, Mir34a, Mir448, Mpl, Mst1, Mstn, Mt3, Mtor, Myc, Myocd, Nampt, Ndp, Ndrg1, Nfe2l2, Ngb, Nkx3-1, Nog, Nol3, Nono, Nop53, Notch1, Npepps,
Npm1, Oaz1, Opa1, Oprd1, P4hb, Palld, Park7, Pck1, Pcmt1, Pdcd10, Pdk1, Pdk3, Pgk1, Phb2, Pin1, Pink1, Plau, Pmaip1, Ppard, Pparg, Ppargc1a, Ppp1r15a, Prkaa1, Prkce, Prl,
Ptgis, Ptgs2, Ptn, Ptpn1, Ptprd, Rgcc, Rnf146, Robo1, Rora, Rtn4, S100b, Scn2a, Sdhd, Serpine1, Sfrp1, Sirt1, Sirt2, Sirt4, Slc11a2, Slc1a1, Slc1a2, Slc29a1, Slc2a4, Slc8a1, Slc8a3,
Slc9a1, Slit2, Sox2, Src, Stc1, Stc2, Stub1, Sumo1, Suv39h1, Suv39h2, Tbl2, Terc, Tert, Tgfb1, Tigar, Timp3, Tp53, Trem2, Trpc1, Trpc6, Twist1, Ubqln1, Ucn2, Ucn3, Vasn,
Vegfa, Vldlr, Zfp36l1

Identifier: GO:0036294
Synonyms: cellular response to lowered oxygen levels
Parent terms: is a response to decreased oxygen levels; is a cellular response to oxygen levels
Child terms with annotated genes: cellular response to anoxia (5); cellular response to hypoxia (227); cellular response to oxygen-glucose deprivation (7)
